Set: AGRN
Species: Homo sapiens
Database: Harmonizome dataset Pathway Commons Protein-Protein Interactions
Description: agrin. This gene encodes one of several proteins that are critical in the development of the neuromuscular junction (NMJ), as identified in mouse knock-out studies. The encoded protein contains several laminin G, Kazal type serine protease inhibitor, and epidermal growth factor domains. Additional post-translational modifications occur to add glycosaminoglycans and disulfide bonds. In one family with congenital myasthenic syndrome affecting limb-girdle muscles, a mutation in this gene was found. Alternative splicing results in multiple transcript variants encoding different isoforms. [provided by RefSeq, Mar 2015] (NCBI Entrez Gene Database, 375790)
Link: http://www.ncbi.nlm.nih.gov/gene/375790
Set type: interacting protein
Association: protein-protein associations from low-throughput or high-throughput protein-protein interaction data
Measurement: association by data aggregation

Genes (391):
AAK1, ACOT8, ACOX1, ACTL6A, ACTN4, AHNAK, AIMP1, AIMP2, ALB, ALDH3A2, ALYREF, ANXA2, AP2A1, APOB, APP, ARG1, ATN1, ATP5F1A, ATXN7, AURKA, AURKB, AZI2, B3GALT6, B3GAT1, B3GAT2,
B3GAT3, B4GALT7, BCAP31, BMP2K, CACNA1A, CAD, CALCOCO2, CAMK2D, CAMK2G, CAMKK2, CAT, CCNT1, CCT2, CCT3, CCT6A, CCT7, CDC5L, CDK3, CKAP4, CLTC, COL8A1, COPA, COPB1, COPB2, CSE1L,
CSNK2A1, DAG1, DARS1, DCD, DDR1, DDX21, DDX5, DHX15, DHX9, DLAT, DLST, DNAJC10, DSC1, DSG1, DSP, DST, DYNC1H1, DYNC1I2, DYNC1LI1, DYNC1LI2, DYNLL1, EEA1, EEF1D, EEF1G, EFTUD2,
EGFR, EIF3A, EIF3B, EIF3C, EIF3E, EIF3F, EIF3I, EIF3L, ELAVL1, EPPK1, EPRS1, EXOSC10, EXT1, EXT2, FER, FLG2, FLNB, GAK, GANAB, GAPDH, GCN1, GEMIN5, GFI1B, GLCE, GNL3,
GOLGA2, GOLGB1, GPRC5A, GSK3A, GSK3B, GTF2I, GXYLT1, H1-1, H4C6, HDAC1, HDAC6, HEBP1, HNRNPA1, HNRNPA2B1, HNRNPA3, HNRNPAB, HNRNPC, HNRNPD, HNRNPDL, HNRNPF, HNRNPH1, HNRNPK, HNRNPL, HNRNPM, HNRNPR,
HNRNPU, HNRNPUL1, HNRNPUL2, HPSE, HPSE2, HRNR, HS2ST1, HS3ST1, HS3ST2, HS3ST3A1, HS3ST3B1, HS3ST4, HS3ST5, HS3ST6, HS6ST1, HS6ST2, HS6ST3, HSD17B4, HSP90AA1, HSP90AB1, HSPA1B, HSPA5, HSPA8, HTATSF1, IARS1,
IDS, IKBKE, ILF2, ILF3, IPO7, IQGAP1, ITGB4, JUP, KARS1, KLB, KRT1, KRT10, KRT13, KRT14, KRT15, KRT16, KRT17, KRT18, KRT19, KRT2, KRT5, KRT6A, KRT6B, KRT7, KRT73,
KRT77, KRT8, KRT80, KRT9, KTN1, LARP1, LARS1, LGALS3BP, LMNA, LRP1, LRP10, LRP12, LRP2, LRP8, MAP3K11, MAPK14, MAPK8, MARK1, MARK2, MARK3, MARK4, MATR3, MELK, MET, MRE11,
MTREX, MVP, MYBBP1A, MYH9, NAP1L1, NAT10, NDST1, NDST2, NDST3, NDST4, NIP7, NONO, NOP2, NPM1, NQO2, NSUN2, NUCLEOLIN, NUMA1, PABPC1, PABPC4, PDHB, PDIA3, PDPK1, PFKP, PIM1,
PKM, PKN1, PKN2, PLEC, PRDX1, PRKAA1, PRKAA2, PRKAB1, PRKAB2, PRKAG1, PRKAG2, PRKCA, PRKCD, PRKDC, PRMT1, PRPF19, PRPF4, PRPF6, PRPF8, PSMA2, PSMA6, PSMA7, PSMC1, PSMC2, PSMC3,
PSMC4, PSMC5, PSMC6, PSMD1, PSMD12, PSMD2, PSMD3, PTBP1, PUF60, QARS, RACK1, RAD50, RANBP2, RANGAP1, RARS1, RBBP7, RBMX, RPL10, RPL10A, RPL11, RPL12, RPL13, RPL13A, RPL14, RPL15,
RPL17, RPL18, RPL18A, RPL19, RPL23, RPL23A, RPL24, RPL27, RPL3, RPL30, RPL31, RPL4, RPL5, RPL7, RPL7A, RPL8, RPLP0, RPN1, RPN2, RPS10, RPS11, RPS12, RPS13, RPS14, RPS15A,
RPS16, RPS18, RPS19, RPS2, RPS20, RPS23, RPS24, RPS25, RPS26, RPS27, RPS28, RPS3, RPS3A, RPS4X, RPS5, RPS6, RPS6KA1, RPS6KA3, RPS6KA4, RPS6KA6, RPS7, RPS8, RPS9, RPSA, RRBP1,
RUVBL1, RUVBL2, SACK1H, SERBP1, SERPINB12, SF3A1, SF3B1, SF3B2, SF3B3, SF3B4, SFPQ, SIK2, SIK3, SMARCA4, SMC2, SMC4, SNRNP200, SNRNP40, SNRPA1, SNRPB2, SNRPD2, SNRPD3, SNRPE, SPR, SPTAN1,
SPTBN1, SQSTM1, SRP14, STK10, STK3, STK33, STK4, SUB1, SURF4, SYK, SYNCRIP, TANK, TBK1, THOC2, TNIK, TNK1, TNK2, TNPO1, TP53BP1, TPR, TRIM28, TTN, TUBA1B, TUBA1C, TUBA4A,
TUBB, TUBB3, TUBB4B, TUBG1, UBA52, UBC, ULK3, UPF1, UTRN, XPO1, XRCC6, XRN2, YBX1, YWHAG, YWHAZ, ZNF326
